Set: GOBP_RESPONSE_TO_MECHANICAL_STIMULUS
Species: Mus musculus
Database: MSigDB 2026.2.Mm, GO biological process
Description: response to mechanical stimulus
Exact source: GO:0009612

Members (276):
Map3k14, Lhfpl5, Oxt, Nos3, Pkd1l2, Cyba, Slc2a1, Dmd, Tcap, Ednra, Il1b, Tlr4, Nrxn1, Neurog1, Gm45837, Cd40, Sun1, Jund, Mir148b, Mir5621, Whrn, Gpi1, Abl2, Kcnq1, Nfkbia,
Mir376a, Mir26a-2, Pkd2l2, Kit, Cacnb3, Mkks, Ccl2, P2ry1, Strc, Gdf5, Col6a1, Krt5, Phgdh, Rela, Slc1a3, Tnfrsf1a, Kcnq2, Scn10a, Atr, Chi3l1, Trpa1, Mir691, Kcnc1, AU040320, Bag3,
Ntrk1, Lck, Slc12a2, Plec, Gsn, Meis2, Nfkb1, Slc9a1, Foxp2, Slc8a1, Jup, Tuba1a, Cnn2, Ano3, Tlr7, Cd36, Pkdrej, Bace1, Chrna10, Ltbr, Smpd2, Nos1, Arrdc2, Pecam1, Dag1,
Rac1, Scx, Tgfb1, Mir652, Mir125b-1, Cntnap2, Cxcl12, Csrp3, Tmc1, Ptprq, Pkd2, Mir101b, Fosb, Cxcr4, Bcl10, Bdkrb1, Hpn, Kcnk2, Hsp90aa1, Jun, Col11a1, Mdk, Aqp1, Ctnnb1, Casp2,
Scn1a, Tlr8, Calb1, Ptn, Tifab, Rcan1, Fyn, Atoh7, Usp53, Mkx, Capn2, Habp4, Large1, Kcnj2, Mir1192, Pkd1, Bmp6, Chrna9, Sost, Ptch1, Irf1, Raf1, Btg2, Ddr2, Tnfrsf11a,
Shank3, Tlr3, Chek1, Sox9, Arhgdia, Myd88, Ttn, Chrna5, Ucn, Pkd1l1, Mir194-2, Thbs1, Tmc2, Fadd, Piezo1, Mmp2, Mir301, Htr7, Serpine2, Edn1, Phf24, Mbd2, Atp8a2, Gclc, Atp2b2,
Itga2, Wnt11, Cradd, Bnip3, Sox2, Mir5128, Fgf2, Tnfsf14, Pax2, Tek, Xpc, Txnip, Cav1, Psat1, Gfi1, Mir3473c, Igfbp2, Cav3, Adgrv1, Bak1, Lrp11, Fbn1, Slco1b2, Gadd45a, Mir154,
Slc38a2, Mapk8, Slc6a9, Pik3ca, Ptger4, Mpo, D130043K22Rik, Kcnk4, Drd2, Stra6, Mir495, Psph, P2rx3, Strbp, Gata4, Htr2a, Endog, Clcn6, Kcna5, P2rx7, Mir26a-1, Ankrd1, Etv1, Gap43, Mir695,
Col1a1, Atp1a2, Postn, Akt1, Mir208a, Mir92-2, Gsk3b, Abhd12, Ankrd2, Kcnq3, Ercc8, Mag, Ryr2, Pawr, Ankrd23, Asic2, F11r, Mir379, Slc26a5, Slc7a5, Ccnb1, Map1b, Il18, Atat1, Pjvk,
Itgb3, Mir1895, Pdzd7, Igf1, Mapk14, Nppa, Grm8, Myc, Mir511, Pcdh15, Tacr1, Asic3, Map2k4, Slitrk6, Ptpn11, Bad, Arrdc3, Scn11a, Piezo2, Pkd1l3, Scel, Mmp14, Scn9a, Rest, Mir410,
Mir143, Tmem87a, Mir760, Nrxn2, Mapk3, Kcna1, Got1, Tmem120a, Fos, Htt, Pkd2l1, Mir214, Ripor2, Ihh, Atp1a1, Casp8, Mir300, Angpt2, Mir3092, Tmem150c, Cars1, Grin2b, Mir665, Tnf, Chuk,
Otof
